Organism: Homo sapiens
Source: GTRD 20.06 (part 3 of 17)
Method: at least one ChIP-seq meta-cluster of the factor in the promoter, -1000 to +100 bp from the transcription start site

Bound genes, continued:
AL451069.2, AL451085.1, AL451127.1, AL451137.2, AL499627.1, AL499627.2, AL500522.1, AL512288.1, AL512303.1, AL512306.3, AL512310.2, AL512310.9, AL512347.1, AL512357.1, AL512366.1, AL512380.1, AL512380.2, AL512408.1, AL512444.1, AL512488.1, AL512506.1, AL512598.1, AL512604.3, AL512625.2, AL512643.1,
AL512656.1, AL512770.1, AL512791.1, AL513122.2, AL513164.1, AL513165.1, AL513185.1, AL513190.1, AL513211.1, AL513218.1, AL513285.1, AL513314.1, AL513320.1, AL513321.2, AL513324.1, AL513327.1, AL513327.3, AL513412.1, AL513477.2, AL513523.3, AL513523.4, AL513534.2, AL583722.1, AL583722.2, AL583722.3,
AL583722.4, AL583803.1, AL583804.1, AL583805.2, AL583810.1, AL583810.2, AL583839.1, AL583852.1, AL583856.2, AL583859.1, AL589642.1, AL589684.1, AL589739.1, AL589745.2, AL589765.1, AL589765.2, AL589765.4, AL589765.5, AL589843.1, AL589923.1, AL589935.1, AL589986.1, AL589990.1, AL590068.1, AL590133.1,
AL590302.1, AL590378.1, AL590438.1, AL590440.1, AL590483.2, AL590490.1, AL590560.2, AL590644.1, AL590666.1, AL590666.3, AL590705.1, AL590714.1, AL590723.1, AL590730.1, AL590787.1, AL590822.1, AL590822.2, AL590867.1, AL591030.1, AL591167.1, AL591222.1, AL591503.1, AL591643.1, AL591684.1, AL591686.1,
AL591742.2, AL591767.1, AL591770.1, AL591845.1, AL591848.3, AL591895.1, AL591926.5, AL592043.1, AL592071.1, AL592078.1, AL592114.3, AL592146.1, AL592148.3, AL592164.1, AL592166.1, AL592182.1, AL592211.1, AL592295.4, AL592309.2, AL592402.1, AL592424.1, AL592430.2, AL592431.1, AL592431.2, AL592435.2,
AL592464.1, AL592464.2, AL592494.2, AL596087.3, AL596094.1, AL596188.1, AL596202.1, AL596223.2, AL596244.1, AL596247.1, AL596325.2, AL596442.2, AL603756.1, AL603832.1, AL603839.2, AL603840.1, AL603910.1, AL604028.1, AL606468.1, AL606491.1, AL606519.1, AL606537.1, AL606760.2, AL606834.1, AL606834.2,
AL606970.1, AL606970.2, AL611929.1, AL627171.1, AL645465.1, AL645608.1, AL645608.2, AL645608.4, AL645608.7, AL645608.8, AL645924.1, AL645937.2, AL645939.4, AL645941.1, AL645941.3, AL646090.1, AL662791.1, AL662844.3, AL662844.4, AL662884.1, AL662889.1, AL663074.1, AL669970.1, AL669970.3, AL672277.1,
AL683807.2, AL683813.1, AL683887.1, AL691403.2, AL691432.2, AL691459.1, AL691482.3, AL691515.2, AL713851.2, AL713866.1, AL713965.1, AL731533.1, AL731537.2, AL731555.1, AL731563.2, AL731566.3, AL731571.1, AL731575.1, AL731577.1, AL731577.2, AL731684.1, AL732292.2, AL732314.4, AL732314.6, AL732437.1,
AL772155.1, AL772202.1, AL772337.2, AL807740.1, AL807752.2, AL807752.3, AL807752.5, AL807757.2, AL807761.3, AL844908.1, AL844908.2, AL928654.2, AL928921.1, AL929236.1, AL929288.1, AL929472.3, ALAD, ALAS1, ALAS2, ALB, ALCAM, ALDH16A1, ALDH18A1, ALDH1A1, ALDH1A2,
ALDH1A3, ALDH1A3-AS1, ALDH1B1, ALDH1L1, ALDH1L1-AS1, ALDH1L1-AS2, ALDH1L2, ALDH2, ALDH3A1, ALDH3A2, ALDH3B1, ALDH3B2, ALDH4A1, ALDH5A1, ALDH6A1, ALDH7A1, ALDH7A1P1, ALDH8A1, ALDH9A1, ALDOA, ALDOB, ALDOC, ALG1, ALG10, ALG10B,
ALG11, ALG12, ALG13, ALG14, ALG1L10P, ALG1L1P, ALG1L2, ALG1L5P, ALG1L9P, ALG2, ALG3, ALG3P1, ALG5, ALG6, ALG8, ALG9, ALK, ALKAL1, ALKAL2, ALKBH1, ALKBH2, ALKBH3, ALKBH3-AS1, ALKBH4, ALKBH5,
ALKBH6, ALKBH7, ALKBH8, ALLC, ALMS1, ALMS1P1, ALOX12, ALOX12B, ALOX12P2, ALOX15, ALOX15B, ALOX15P2, ALOX5, ALOX5AP, ALOXE3, ALPG, ALPK1, ALPK2, ALPK2-AS1, ALPK3, ALPL, ALPP, ALS2, ALS2CL, ALX1,
ALX3, ALX4, ALYREF, AMACR, AMANZI, AMBN, AMBP, AMBRA1, AMD1, AMDHD1, AMDHD2, AMER1, AMER2, AMER3, AMFR, AMH, AMHR2, AMIGO1, AMIGO2, AMIGO3, AMMECR1, AMMECR1L, AMMECR1LP1, AMN, AMN1,
AMN1-AS1, AMOT, AMOTL1, AMOTL2, AMPD1, AMPD2, AMPD3, AMPH, AMT, AMTN, AMY2A, AMY2B, AMZ1, AMZ2, AMZ2P1, AMZ2P2, ANAPC1, ANAPC10, ANAPC11, ANAPC13, ANAPC15, ANAPC15P2, ANAPC16, ANAPC2, ANAPC4,
ANAPC5, ANAPC7, ANG, ANGEL1, ANGEL2, ANGPT1, ANGPT2, ANGPT4, ANGPTL1, ANGPTL2, ANGPTL3, ANGPTL4, ANGPTL5, ANGPTL6, ANGPTL7, ANGPTL8, ANHX, ANK1, ANK2, ANK2-AS1, ANK3, ANKAR, ANKDD1A, ANKDD1B, ANKEF1,
ANKFN1, ANKFY1, ANKH, ANKHD1, ANKHD1-DT, ANKHD1-EIF4EBP3, ANKIB1, ANKK1, ANKLE1, ANKLE2, ANKMY1, ANKMY2, ANKRA2, ANKRD1, ANKRD10, ANKRD11, ANKRD11-AS2, ANKRD11-AS3, ANKRD11-DT, ANKRD12, ANKRD13A, ANKRD13B, ANKRD13C, ANKRD13C-DT, ANKRD13D,
ANKRD16, ANKRD17, ANKRD17-DT, ANKRD18B, ANKRD18FP, ANKRD19P, ANKRD2, ANKRD20A1, ANKRD20A11P, ANKRD20A18P, ANKRD20A3P, ANKRD20A5P, ANKRD20A8P, ANKRD22, ANKRD23, ANKRD24, ANKRD26, ANKRD26P4, ANKRD27, ANKRD28, ANKRD29, ANKRD30A, ANKRD30B, ANKRD30BL, ANKRD31,
ANKRD33, ANKRD33B, ANKRD33BP1, ANKRD34A, ANKRD34B, ANKRD34C, ANKRD34C-AS1, ANKRD35, ANKRD36, ANKRD36B, ANKRD36BP2, ANKRD36C, ANKRD37, ANKRD39, ANKRD40, ANKRD40CL, ANKRD42, ANKRD42-DT, ANKRD44, ANKRD45, ANKRD46, ANKRD49, ANKRD50, ANKRD52, ANKRD53,
ANKRD54, ANKRD55, ANKRD55-AS1, ANKRD6, ANKRD60, ANKRD62, ANKRD63, ANKRD65, ANKRD66, ANKRD7, ANKRD9, ANKS1A, ANKS1B, ANKS3, ANKS4B, ANKS6, ANKUB1, ANKZF1, ANLN, ANO1, ANO10, ANO2, ANO3, ANO4, ANO6,
ANO7, ANO8, ANO9, ANOS1, ANP32A, ANP32AP1, ANP32B, ANP32E, ANPEP, ANTKMT, ANTXR1, ANTXR2, ANTXRL, ANXA1, ANXA10, ANXA11, ANXA13, ANXA2, ANXA2R, ANXA2R-AS1, ANXA3, ANXA4, ANXA5, ANXA6, ANXA7,
ANXA8, ANXA8L1, ANXA9, AOAH, AOAH-IT1, AOC1, AOC2, AOC4P, AOPEP, AOX1, AOX2P, AP000233.1, AP000235.1, AP000254.2, AP000282.1, AP000290.1, AP000302.1, AP000317.1, AP000345.2, AP000347.2, AP000350.5, AP000355.1, AP000402.1, AP000424.2, AP000432.1,
AP000439.3, AP000462.1, AP000477.1, AP000477.2, AP000534.1, AP000547.3, AP000553.2, AP000553.3, AP000593.3, AP000640.1, AP000688.3, AP000692.2, AP000697.1, AP000721.2, AP000753.1, AP000757.2, AP000763.4, AP000766.1, AP000769.2, AP000777.1, AP000777.2, AP000781.1, AP000786.1, AP000808.1, AP000821.1,
AP000842.1, AP000864.1, AP000866.6, AP000873.3, AP000873.4, AP000879.1, AP000879.2, AP000892.1, AP000894.3, AP000894.4, AP000897.1, AP000907.2, AP000911.1, AP000915.1, AP000915.2, AP000936.1, AP000941.1, AP000942.2, AP000944.1, AP000962.1, AP000997.2, AP000997.3, AP001005.3, AP001007.2, AP001007.3,
AP001011.1, AP001020.3, AP001021.2, AP001021.3, AP001025.1, AP001029.1, AP001033.2, AP001043.1, AP001062.1, AP001062.2, AP001063.1, AP001085.1, AP001094.1, AP001094.2, AP001107.2, AP001107.3, AP001107.5, AP001109.1, AP001116.1, AP001120.1, AP001136.1, AP001157.1, AP001160.2, AP001160.3, AP001160.4,
AP001172.1, AP001172.2, AP001178.1, AP001178.2, AP001178.3, AP001189.3, AP001189.5, AP001208.1, AP001266.1, AP001266.2, AP001267.1, AP001267.2, AP001267.4, AP001269.4, AP001318.1, AP001330.4, AP001360.1, AP001363.1, AP001363.2, AP001372.1, AP001372.3, AP001381.1, AP001412.1, AP001429.1, AP001432.1,
AP001437.1, AP001439.1, AP001442.1, AP001453.1, AP001453.2, AP001464.1, AP001469.1, AP001469.2, AP001469.3, AP001476.1, AP001476.3, AP001496.2, AP001547.1, AP001596.1, AP001599.1, AP001604.1, AP001610.3, AP001619.1, AP001619.2, AP001625.1, AP001625.2, AP001628.1, AP001652.1, AP001775.2, AP001781.1,
AP001790.1, AP001880.2, AP001893.3, AP001922.2, AP001922.6, AP001970.1, AP001972.2, AP001972.4, AP001978.1, AP002008.1, AP002358.1, AP002360.2, AP002360.3, AP002383.2, AP002414.5, AP002433.1, AP002439.1, AP002478.2, AP002505.1, AP002761.2, AP002761.4, AP002768.1, AP002770.1, AP002802.1, AP002807.1,
AP002812.3, AP002812.5, AP002815.1, AP002840.2, AP002856.1, AP002856.2, AP002856.3, AP002892.2, AP002893.1, AP002907.1, AP002993.1, AP003025.1, AP003027.1, AP003031.1, AP003049.2, AP003064.1, AP003064.2, AP003068.1, AP003068.3, AP003071.1, AP003071.3, AP003086.1, AP003096.1, AP003100.1, AP003115.1,
AP003117.2, AP003119.1, AP003119.3, AP003123.1, AP003128.1, AP003170.3, AP003170.4, AP003171.1, AP003174.1, AP003174.2, AP003306.1, AP003306.2, AP003351.1, AP003354.2, AP003355.2, AP003385.3, AP003392.4, AP003393.1, AP003396.3, AP003419.2, AP003419.3, AP003465.2, AP003469.3, AP003471.1, AP003472.2,
AP003476.1, AP003486.1, AP003498.1, AP003500.1, AP003501.1, AP003550.1, AP003555.1, AP003555.2, AP003559.1, AP003680.1, AP003692.1, AP003717.1, AP003718.1, AP003774.1, AP003785.1, AP003900.1, AP003969.1, AP004550.1, AP004609.1, AP004609.3, AP005057.1, AP005062.1, AP005120.1, AP005121.1, AP005121.2,
AP005131.1, AP005131.2, AP005131.3, AP005131.4, AP005131.6, AP005136.3, AP005137.2, AP005202.1, AP005202.2, AP005203.1, AP005229.2, AP005242.3, AP005262.2, AP005264.1, AP005264.3, AP005264.4, AP005271.1, AP005273.1, AP005329.2, AP005329.3, AP005432.1, AP005432.2, AP005436.1, AP005436.2, AP005482.2,
AP005899.1, AP005901.2, AP006219.1, AP006259.1, AP006287.2, AP006295.1, AP006333.2, AP006437.1, AP006545.1, AP006545.2, AP006547.1, AP006565.1, AP006621.1, AP006621.4, AP006623.1, AP006748.1, AP007216.1, AP007216.2, AP1AR, AP1B1, AP1B1P1, AP1G1, AP1G2, AP1G2-AS1, AP1M1,
AP1M2, AP1S1, AP1S2, AP1S3, AP2A1, AP2A2, AP2B1, AP2B1P1, AP2M1, AP2S1, AP3B1, AP3B2, AP3D1, AP3M1, AP3M2, AP3S1, AP3S2, AP4B1, AP4B1-AS1, AP4E1, AP4M1, AP4S1, AP5B1, AP5M1, AP5S1,
AP5Z1, APAF1, APBA1, APBA2, APBA3, APBB1, APBB1IP, APBB2, APBB3, APC, APC2, APCDD1, APCDD1L, APCDD1L-DT, APCS, APEH, APELA, APEX1, APEX2, APH1A, APH1B, API5, APIP, APLF, APLN,
APLNR, APLP1, APLP2, APMAP, APOA1, APOA2, APOA4, APOA5, APOB, APOBEC1, APOBEC2, APOBEC3B, APOBEC3C, APOBEC3D, APOBEC3F, APOBEC3G, APOBEC3H, APOBEC4, APOC1, APOC2, APOC3, APOD, APOE, APOF, APOH,
APOL1, APOL2, APOL3, APOL4, APOL6, APOLD1, APOLTP, APOM, APOO, APOOL, APP, APP-DT, APPBP2, APPL1, APPL2, APRG1, APRT, APTR, APTX, AQP1, AQP10, AQP11, AQP2, AQP3, AQP4,
AQP4-AS1, AQP5, AQP5-AS1, AQP6, AQP7, AQP7B, AQP8, AQR, AR, ARAF, ARAP1, ARAP1-AS2, ARAP2, ARAP2-AS1, ARAP3, ARB2A, ARC, ARCN1, AREG, AREL1, ARF1, ARF3, ARF4, ARF5, ARF6,
ARFGAP1, ARFGAP2, ARFGAP3, ARFGEF1, ARFGEF1-DT, ARFGEF2, ARFGEF3, ARFIP1, ARFIP2, ARFRP1, ARG1, ARG2, ARGFX, ARGLU1, ARHGAP1, ARHGAP10, ARHGAP11A, ARHGAP11B-DT, ARHGAP12, ARHGAP15, ARHGAP17, ARHGAP18, ARHGAP19, ARHGAP19-SLIT1, ARHGAP20,
ARHGAP21, ARHGAP22, ARHGAP23, ARHGAP23P1, ARHGAP24, ARHGAP25, ARHGAP26, ARHGAP26-AS1, ARHGAP27, ARHGAP27P1-BPTFP1-KPNA2P3, ARHGAP28, ARHGAP29, ARHGAP29-AS1, ARHGAP30, ARHGAP31, ARHGAP31-AS1, ARHGAP32, ARHGAP33, ARHGAP35, ARHGAP36, ARHGAP39, ARHGAP4, ARHGAP40, ARHGAP42, ARHGAP42-AS1,
ARHGAP42P3, ARHGAP44, ARHGAP44-AS1, ARHGAP45, ARHGAP5, ARHGAP6, ARHGAP8, ARHGAP9, ARHGDIA, ARHGDIB, ARHGDIG, ARHGEF1, ARHGEF10, ARHGEF10L, ARHGEF11, ARHGEF12, ARHGEF15, ARHGEF16, ARHGEF17, ARHGEF17-AS1, ARHGEF18, ARHGEF19, ARHGEF19-AS1, ARHGEF2, ARHGEF2-AS1,
ARHGEF2-AS2, ARHGEF25, ARHGEF26, ARHGEF26-AS1, ARHGEF28, ARHGEF3, ARHGEF3-AS1, ARHGEF33, ARHGEF37, ARHGEF38, ARHGEF38-IT1, ARHGEF39, ARHGEF4, ARHGEF4-AS1, ARHGEF40, ARHGEF5, ARHGEF6, ARHGEF7, ARHGEF7-AS2, ARHGEF9, ARID1A, ARID1B, ARID2, ARID3A, ARID3B,
ARID3C, ARID4A, ARID4B, ARID5A, ARID5B, ARIH1, ARIH2, ARIH2OS, ARK2C, ARK2N, ARL1, ARL10, ARL11, ARL13B, ARL14, ARL14EP, ARL14EP-DT, ARL14EPL, ARL14EPP1, ARL15, ARL16, ARL17A, ARL17B, ARL2, ARL2-SNX15,
ARL2BP, ARL2BPP10, ARL2BPP5, ARL3, ARL4A, ARL4C, ARL4D, ARL5A, ARL5AP3, ARL5B, ARL5C, ARL6, ARL6IP1, ARL6IP4, ARL6IP5, ARL6IP6, ARL8A, ARL8B, ARL8BP1, ARLN, ARLNC1, ARMC1, ARMC10, ARMC12, ARMC2,
ARMC3, ARMC5, ARMC6, ARMC7, ARMC8, ARMC8P1, ARMC9, ARMCX1, ARMCX2, ARMCX3, ARMCX4, ARMCX5, ARMCX5-GPRASP2, ARMCX6, ARMH1, ARMH3, ARMH4, ARNT, ARNT2, ARNT2-DT, ARPC1A, ARPC1AP1, ARPC1B, ARPC2, ARPC3,
ARPC4, ARPC4-TTLL3, ARPC5, ARPC5L, ARPIN, ARPIN-AP3S2, ARPP19, ARPP21, ARPP21-AS1, ARR3, ARRB1, ARRB2, ARRDC1, ARRDC1-AS1, ARRDC2, ARRDC3, ARRDC3-AS1, ARRDC4, ARSA, ARSB, ARSD, ARSF, ARSG, ARSH, ARSI,
ARSJ, ARSK, ARSL, ART1, ART3, ART4, ART5, ARTN, ARV1, ARVCF, ARX, AS3MT, ASAH1, ASAH2, ASAH2B, ASAP1, ASAP1-IT2, ASAP2, ASAP3, ASB1, ASB10, ASB11, ASB12, ASB13, ASB14,
ASB15, ASB15-AS1, ASB16, ASB16-AS1, ASB17, ASB18, ASB2, ASB4, ASB5, ASB6, ASB7, ASB8, ASB9, ASCC1, ASCC2, ASCC3, ASCL1, ASCL2, ASCL4, ASCL5, ASF1A, ASF1B, ASGR1, ASGR2, ASH1L,
ASH2L, ASH2LP3, ASIC1, ASIC2, ASIC3, ASIC4, ASIC5, ASIP, ASL, ASMER1, ASNS, ASNSD1, ASNSP1, ASNSP3, ASPA, ASPDH, ASPG, ASPH, ASPHD1, ASPHD2, ASPM, ASPN, ASPNAT, ASPSCR1, ASRGL1,
ASS1, ASS1P1, ASS1P11, ASS1P13, ASS1P14, ASS1P3, ASS1P4, ASS1P5, ASS1P7, ASTE1, ASTILCS, ASTL, ASTN1, ASTN2, ASTN2-AS1, ASXL1, ASXL2, ASXL3, ASZ1, ATAD1, ATAD2, ATAD2B, ATAD3A, ATAD3B, ATAD5,
ATAT1, ATCAY, ATE1, ATF1, ATF2, ATF3, ATF4, ATF5, ATF6, ATF6-DT, ATF6B, ATF7, ATF7-AS1, ATF7-NPFF, ATF7IP, ATF7IP2, ATG10, ATG101, ATG12, ATG13, ATG14, ATG16L1, ATG16L2, ATG2A, ATG2B,
ATG3, ATG4A, ATG4B, ATG4C, ATG4D, ATG5, ATG7, ATG9A, ATG9B, ATIC, ATL1, ATL2, ATL3, ATM, ATMIN, ATMINP1, ATN1, ATOH1, ATOH7, ATOH8, ATOSA, ATOSB, ATOSBP1, ATOX1, ATP10A,
ATP10B, ATP10D, ATP11A, ATP11A-AS1, ATP11B, ATP11C, ATP12A, ATP13A1, ATP13A2, ATP13A3, ATP13A4, ATP13A5, ATP1A1, ATP1A1-AS1, ATP1A2, ATP1A3, ATP1A4, ATP1B1, ATP1B2, ATP1B3, ATP1B4, ATP23, ATP2A1, ATP2A1-AS1, ATP2A2,
ATP2A3, ATP2B1, ATP2B1-AS1, ATP2B2, ATP2B2-IT1, ATP2B3, ATP2B4, ATP2C1, ATP2C2, ATP4A, ATP4B, ATP5F1A, ATP5F1B, ATP5F1C, ATP5F1D, ATP5F1E, ATP5IF1, ATP5MC1, ATP5MC2, ATP5MC3, ATP5ME, ATP5MF, ATP5MF-PTCD1, ATP5MFP2, ATP5MFP7,
ATP5MG, ATP5MGL, ATP5MGP3, ATP5MJ, ATP5MK, ATP5PB, ATP5PBP1, ATP5PBP2, ATP5PBP4, ATP5PBP8, ATP5PD, ATP5PDP1, ATP5PDP3, ATP5PF, ATP5PO, ATP5POP1, ATP6AP1, ATP6AP1-DT, ATP6AP2, ATP6V0A1, ATP6V0A2, ATP6V0A4, ATP6V0B, ATP6V0C, ATP6V0CP3,
ATP6V0D1, ATP6V0D1-DT, ATP6V0D2, ATP6V0E1, ATP6V0E1P1, ATP6V0E2, ATP6V0E2-AS1, ATP6V1A, ATP6V1B1, ATP6V1B1-AS1, ATP6V1B2, ATP6V1C1, ATP6V1C2, ATP6V1D, ATP6V1E1, ATP6V1E2, ATP6V1F, ATP6V1FP1, ATP6V1FP2, ATP6V1G1, ATP6V1G1P2, ATP6V1G1P5, ATP6V1G2, ATP6V1G2-DDX39B, ATP6V1G3,
ATP6V1H, ATP7A, ATP7B, ATP8A1, ATP8A2, ATP8A2P2, ATP8B1, ATP8B1-AS1, ATP8B2, ATP8B3, ATP8B4, ATP8B4-AS1, ATP8B5P, ATP9A, ATP9B, ATPAF1, ATPAF2, ATPSCKMT, ATR, ATRAID, ATRN, ATRNL1, ATRX, ATXN1, ATXN10,
ATXN1L, ATXN2, ATXN2-AS, ATXN2L, ATXN3, ATXN7, ATXN7L1, ATXN7L2, ATXN7L3, ATXN7L3-AS1, ATXN7L3B, ATXN7L3P1, ATXN8OS, AUH, AUNIP, AUP1, AURKA, AURKAIP1, AURKB, AURKBP1, AURKC, AUTS2, AVEN, AVIL, AVL9,
AVPI1, AVPR1A, AVPR1B, AVPR1B-DT, AVPR2, AWAT2, AXDND1, AXIN1, AXIN2, AXL, AZGP1, AZGP1P1, AZGP1P2, AZI2, AZIN1, AZIN2, AZU1, B2M, B3GALNT1, B3GALNT2, B3GALT1-AS1, B3GALT2, B3GALT4, B3GALT5, B3GALT5-AS1,
B3GALT6, B3GALT9, B3GAT1, B3GAT1-DT, B3GAT2, B3GAT3, B3GLCT, B3GNT2, B3GNT3, B3GNT4, B3GNT5, B3GNT6, B3GNT7, B3GNT8, B3GNT9, B3GNTL1P1, B4GALNT1, B4GALNT2, B4GALNT3, B4GALNT4, B4GALT1, B4GALT1-AS1, B4GALT2, B4GALT3, B4GALT4,
B4GALT5, B4GALT6, B4GALT7, B4GAT1, B4GAT1-DT, B9D1, B9D2, BAALC, BABAM1, BABAM2, BABAM2-AS2, BACC1, BACE1, BACE2, BACH1-IT1, BACH1-IT3, BACH2, BAD, BAG1, BAG2, BAG3, BAG4, BAG5, BAG6, BAHCC1,
BAHD1, BAIAP2, BAIAP2-DT, BAIAP2L1, BAIAP2L2, BAIAP3, BAK1, BALR6, BAMBI, BANCR, BANF1, BANF2, BANK1, BANP, BAP1, BARD1, BARHL1, BARHL2, BARX1, BARX1-DT, BARX2, BASP1, BASP1-AS1, BATF, BATF2,
BATF3, BAX, BAZ1A, BAZ1A-AS1, BAZ1B, BAZ2A, BAZ2B, BAZ2B-AS1, BBC3, BBIP1, BBLN, BBLNP1, BBOF1, BBOX1, BBOX1-AS1, BBS1, BBS10, BBS12, BBS2, BBS4, BBS5, BBS7, BBS7-DT, BBS9, BBX,
BCAM, BCAN, BCAN-AS2, BCAP29, BCAP31, BCAR1, BCAR3, BCAR4, BCAS1, BCAS2, BCAS3, BCAS3-AS1, BCAS4, BCAT1, BCAT2, BCCIP, BCDIN3D, BCDIN3D-AS1, BCHE, BCKDHA, BCKDHB, BCKDK, BCL10, BCL11A, BCL11B,
BCL2, BCL2A1, BCL2L1, BCL2L1-AS1, BCL2L11, BCL2L12, BCL2L13, BCL2L14, BCL2L15, BCL2L2, BCL2L2-PABPN1, BCL3, BCL6, BCL6B, BCL7A, BCL7B, BCL7C, BCL9, BCL9L, BCLAF1, BCLAF3, BCO1, BCO2, BCOR, BCORL1,
BCORP1, BCR, BCRP2, BCRP3, BCRP8, BCS1L, BCYRN1, BDH1, BDH2, BDKRB1, BDKRB2, BDNF, BDNF-AS, BDP1, BEAN1, BEAN1-AS1, BECN1, BEGAIN, BEND2, BEND3, BEND3P2, BEND4, BEND5, BEND6, BEND7,
BEST1, BEST2, BEST3, BEST4, BET1, BET1L, BEX2, BEX3, BEX4, BEX5, BFAR, BFSP1, BFSP2, BFSP2-AS1, BGLAP, BGLT3, BHLHA15, BHLHE22, BHLHE22-AS1, BHLHE23, BHLHE40, BHLHE40-AS1, BHLHE41, BHMT, BHMT2,
BICC1, BICD1, BICD1-AS1, BICD2, BICDL1, BICDL2, BICRA, BICRA-AS2, BICRAL, BID, BIK, BIN1, BIN2, BIN3, BIRC2, BIRC3, BIRC5, BIRC6, BIRC6-AS2, BIRC7, BISPR, BIVM, BKGD, BLACE, BLCAP,
BLK, BLM, BLMH, BLNK, BLOC1S1, BLOC1S2, BLOC1S3, BLOC1S4, BLOC1S5, BLOC1S5-TXNDC5, BLOC1S6, BLTP1, BLTP2, BLTP3A, BLTP3B, BLTP3B-DT, BLVRA, BLVRB, BLVRBP1, BLZF1, BMAL1, BMAL2, BMAL2-AS1, BMERB1, BMF,
BMI1, BMI1P1, BMP1, BMP10, BMP2, BMP2K, BMP2K-DT, BMP2KL, BMP3, BMP4, BMP5, BMP6, BMP7, BMP8A, BMP8B, BMPER, BMPR1A, BMPR1AP1, BMPR1B, BMPR2, BMS1, BMS1P1, BMS1P10, BMS1P17, BMS1P22,
BMS1P3, BMS1P4, BMS1P4-AGAP5, BMX, BNC2, BNC2-AS1, BNIP1, BNIP2, BNIP3, BNIP3L, BNIP3P1, BNIP3P10, BNIP3P15, BNIP3P17, BNIP3P19, BNIP3P20, BNIP3P23, BNIP3P24, BNIP3P25, BNIP3P29, BNIP3P35, BNIP3P37, BNIP3P38, BNIP3P39, BNIP3P42,
BNIP3P47, BNIP3P8, BNIP5, BNIPL, BOC, BOD1, BOD1L1, BOD1L2, BOK, BOLA1, BOLA2B, BOLA2P3, BOLA3, BOLA3-DT, BOLL, BOP1, BORA, BORCS5, BORCS7, BORCS8, BPGM, BPHL, BPI, BPIFA1, BPIFA2,
BPIFA3, BPIFA4P, BPIFB1, BPIFB2, BPIFB3, BPIFB4, BPIFB5P, BPIFB6, BPIFB9P, BPIFC, BPNT1, BPNT2, BPTF, BRAF, BRAFP1, BRAP, BRAT1, BRCA1, BRCA2, BRCC3, BRCC3P1, BRD1, BRD10, BRD2, BRD3,
BRD3OS, BRD4, BRD7, BRD7P1, BRD7P2, BRD7P7, BRD8, BRD9, BRD9P1, BRDT, BRF1, BRF2, BRI3, BRI3BP, BRI3BPP1, BRI3P2, BRICD5, BRINP1, BRINP2, BRINP3, BRINP3-DT, BRIP1, BRIX1, BRIX1P1, BRK1,
BRME1, BRMS1, BRMS1L, BROX, BRPF1, BRPF3, BRSK1, BRSK2, BRWD1, BRWD1P3, BRWD3, BSCL2, BSDC1, BSG, BSN, BSN-DT, BSND, BSNDP4, BSPRY, BST1, BST2, BSX, BTAF1, BTBD1, BTBD10,
BTBD10P1, BTBD16, BTBD17, BTBD18, BTBD19, BTBD2, BTBD3, BTBD3-AS1, BTBD6, BTBD7, BTBD7P2, BTBD8, BTBD9, BTC, BTD, BTF3, BTF3L4, BTF3P14, BTF3P6, BTG1, BTG2, BTG2-DT, BTG3, BTG3-AS1, BTG4,
BTK, BTLA, BTN1A1, BTN2A1, BTN2A2, BTN2A3P, BTN3A1, BTN3A2, BTN3A3, BTNL12P, BTNL8, BTNL9, BTRC, BUB1, BUB1B, BUB3, BUD13, BUD13-DT, BUD23, BUD31, BUD31P1, BX005266.1, BX072579.1, BX119904.2, BX255923.1,
BX255925.1, BX284656.1, BX284656.2, BX284668.6, BX322234.2, BX322557.1, BX323046.1, BX324167.2, BX470209.1, BX470209.2, BX539320.1, BX640514.1, BX640515.1, BX649601.1, BX890604.1, BYSL, BZW1, BZW1-AS1, BZW2, C10orf105, C10orf143, C10orf53, C10orf55, C10orf62, C10orf67,
C10orf67-AS1, C10orf71, C10orf88, C10orf88B, C10orf90, C10orf95, C10orf95-AS1, C11orf21, C11orf24, C11orf40, C11orf42, C11orf52, C11orf58, C11orf65, C11orf68, C11orf71, C11orf91, C11orf96, C11orf97, C11orf98, C11orf98P1, C11orf98P3, C12orf42, C12orf42-AS1, C12orf43,
C12orf56, C12orf57, C12orf60, C12orf71, C12orf74, C12orf75, C12orf75-AS1, C12orf76, C13orf42, C13orf46, C14orf119, C14orf132, C14orf180, C14orf39, C14orf93, C15orf40, C15orf61, C15orf62, C16orf46, C16orf46-AS1, C16orf54, C16orf82, C16orf86, C16orf89, C16orf90,
C16orf95, C16orf95-DT, C17orf100, C17orf107, C17orf113, C17orf114, C17orf47, C17orf58, C17orf67, C17orf75, C18orf15, C18orf32, C18orf54, C18orf63, C19orf12, C19orf25, C19orf33, C19orf38, C19orf44, C19orf47, C19orf48P, C19orf53, C19orf67, C19orf73, C19orf81,
C19orf84, C1D, C1DP5, C1GALT1, C1GALT1C1, C1GALT1C1L, C1GALT1P3, C1orf105, C1orf115, C1orf116, C1orf122, C1orf141, C1orf146, C1orf159, C1orf162, C1orf167, C1orf167-AS1, C1orf174, C1orf185, C1orf198, C1orf21, C1orf21-DT, C1orf210, C1orf216, C1orf220,
C1orf226, C1orf232, C1orf35, C1orf50, C1orf50-AS1, C1orf52, C1orf53, C1orf54, C1orf56, C1orf74, C1orf87, C1orf94, C1QA, C1QB, C1QBP, C1QC, C1QL1, C1QL1P1, C1QL2, C1QL3, C1QL4, C1QTNF1, C1QTNF1-AS1, C1QTNF12, C1QTNF2,
C1QTNF3, C1QTNF3-AMACR, C1QTNF5, C1QTNF6, C1QTNF7, C1QTNF7-AS1, C1QTNF8, C1QTNF9, C1QTNF9B, C1R, C1RL, C1RL-AS1, C1S, C2, C2-AS1, C20orf141, C20orf144, C20orf173, C20orf203, C20orf204, C20orf96, C21orf58, C21orf91, C22orf15, C22orf23,
C22orf39, C22orf42, C22orf46P, C2CD2, C2CD2L, C2CD3, C2CD4A, C2CD4B, C2CD4C, C2CD4D, C2CD5, C2orf15, C2orf42, C2orf48, C2orf66, C2orf68, C2orf69, C2orf69P1, C2orf69P4, C2orf72, C2orf76, C2orf78, C2orf80, C2orf92, C3,
C3orf18, C3orf36, C3orf38, C3orf49, C3orf52, C3orf62, C3orf70, C3orf80, C3orf85, C3orf86P, C3P1, C4A, C4B, C4BPA, C4BPAP2, C4BPB, C4orf33, C4orf36, C4orf46, C4orf50, C4orf51, C4orf54, C5, C5AR1, C5AR2,
C5orf15, C5orf22, C5orf24, C5orf34, C5orf46, C5orf47, C5orf52, C5orf58, C5orf63, C6, C6orf118, C6orf120, C6orf132, C6orf136, C6orf141, C6orf15, C6orf163, C6orf47, C6orf52, C6orf58, C6orf62, C6orf89, C7, C7orf25, C7orf57,
C7orf78, C8A, C8B, C8G, C8orf17, C8orf33, C8orf34, C8orf34-AS1, C8orf44, C8orf48, C8orf58, C8orf74, C8orf76, C8orf82, C8orf88, C9, C9orf152, C9orf153, C9orf163, C9orf40, C9orf43, C9orf47, C9orf57, C9orf72, C9orf78,
C9orf78P2, C9orf85, CA1, CA10, CA11, CA12, CA13, CA14, CA15P1, CA2, CA3, CA4, CA5A, CA5B, CA5BP1, CA7, CA8, CA9, CAAP1, CAB39, CAB39L, CAB39P1, CABCOCO1, CABIN1, CABLES1,
CABLES2, CABP1, CABP1-DT, CABP2, CABP4, CABP5, CABP7-DT, CABS1, CABYR, CACFD1, CACHD1, CACNA1A, CACNA1B, CACNA1B-AS2, CACNA1C-AS4, CACNA1C-IT2, CACNA1D, CACNA1E, CACNA1F, CACNA1G, CACNA1G-AS1, CACNA1H, CACNA1S, CACNA2D1, CACNA2D2,
CACNA2D3, CACNA2D3-AS1, CACNA2D4, CACNB1, CACNB2, CACNB3, CACNB4, CACNG1, CACNG2, CACNG4, CACNG5, CACNG6, CACNG7, CACNG8, CACTIN, CACTIN-AS1, CACUL1, CACYBP, CACYBPP3, CAD, CADM1, CADM1-AS1, CADM2, CADM3, CADM4,
CADPS, CADPS2, CAGE1, CALB1, CALB2, CALCA, CALCB, CALCOCO1, CALCOCO2, CALCP, CALCR, CALCRL, CALD1, CALHM1, CALHM2, CALHM3, CALHM4, CALHM5, CALHM6, CALM1, CALM2, CALM2P4, CALM3, CALML3, CALML4,
CALML5, CALML6, CALN1, CALR, CALR3, CALU, CALY, CAMK1, CAMK1D, CAMK1G, CAMK2A, CAMK2B, CAMK2D, CAMK2G, CAMK2N1, CAMK2N2, CAMK4, CAMKK1, CAMKK2, CAMKMT, CAMKV, CAMLG, CAMP, CAMSAP1, CAMSAP2,
CAMSAP3, CAMTA1, CAMTA2, CAND1, CAND2, CANT1, CANX, CAP1, CAP1P1, CAP1P2, CAP2, CAP2P1, CAPG, CAPN1, CAPN1-AS1, CAPN10, CAPN10-DT, CAPN11, CAPN12, CAPN13, CAPN14, CAPN15, CAPN2, CAPN3, CAPN5,
CAPN7, CAPN8, CAPN9, CAPN9-AS1, CAPNS1, CAPNS1P1, CAPNS2, CAPRIN1, CAPRIN2, CAPS, CAPS2, CAPSL, CAPSL-DT, CAPZA1, CAPZA2, CAPZA3, CAPZB, CARD10, CARD11-AS1, CARD14, CARD16, CARD18, CARD19, CARD6, CARD8,
CARD8-AS1, CARD9, CARF, CARHSP1, CARHSP1-DT, CARM1, CARMIL1, CARMIL2, CARMIL2P1, CARMIL3, CARNMT1, CARNS1, CARS1, CARS1-AS1, CARS2, CASC11, CASC16, CASC17, CASC18, CASC2, CASC20, CASC23, CASC3, CASC8, CASC9,
CASD1, CASK, CASKIN1, CASKIN2, CASKP1, CASP1, CASP10, CASP14, CASP2, CASP3, CASP4, CASP4LP, CASP5, CASP6, CASP7, CASP8, CASP8AP2, CASP9, CASQ1, CASQ2, CASR, CASS4, CAST, CASTOR1, CASTOR2,
CASTOR3P, CASZ1, CAT, CATIP, CATIP-AS1, CATIP-AS2, CATSPER1, CATSPER2, CATSPER2P1, CATSPER2P2, CATSPER3, CATSPER4, CATSPERB, CATSPERD, CATSPERE, CATSPERG, CATSPERH, CATSPERQ, CATSPERT, CATSPERZ, CAV1, CAV2, CAV2-DT, CAV3, CAVIN1,
CAVIN2, CAVIN3, CAVIN4, CBARP, CBFA2T2, CBFA2T3, CBFB, CBL, CBLB, CBLC, CBLIF, CBLL1, CBLL1-AS1, CBLL2, CBLN1, CBLN2, CBLN3, CBLN4, CBR1, CBR3, CBR3-AS1, CBR4, CBX1, CBX2, CBX3,
CBX3P10, CBX3P2, CBX4, CBX5, CBX6, CBX7, CBX8, CBY1, CBY3, CC2D1A, CC2D1B, CC2D2A, CC2D2B, CCAR1, CCAR2, CCBE1, CCDC102A, CCDC102B, CCDC106, CCDC107, CCDC110, CCDC112, CCDC116, CCDC117, CCDC12,
CCDC120, CCDC121, CCDC122, CCDC124, CCDC125, CCDC126, CCDC127, CCDC13, CCDC13-AS1, CCDC13-AS2, CCDC134, CCDC136, CCDC137, CCDC137P1, CCDC137P2, CCDC138, CCDC14, CCDC140, CCDC141, CCDC142, CCDC144A, CCDC144CP, CCDC144NL, CCDC146, CCDC146-AS1,
CCDC148, CCDC148-AS1, CCDC149, CCDC15, CCDC150, CCDC152, CCDC154, CCDC157, CCDC158, CCDC159, CCDC160, CCDC162P, CCDC163, CCDC166, CCDC167, CCDC169, CCDC169-SOHLH2, CCDC17, CCDC170, CCDC171, CCDC174, CCDC175, CCDC177, CCDC178, CCDC179,
CCDC18, CCDC180, CCDC181, CCDC182, CCDC183, CCDC183-AS1, CCDC184, CCDC186, CCDC187, CCDC190, CCDC191, CCDC192, CCDC194, CCDC195, CCDC196, CCDC198, CCDC200, CCDC22, CCDC24, CCDC25, CCDC27, CCDC28A, CCDC28A-AS1, CCDC28B, CCDC3,
CCDC30, CCDC32, CCDC33, CCDC33-AS1, CCDC34, CCDC38, CCDC39-AS1, CCDC40, CCDC42, CCDC43, CCDC47, CCDC50, CCDC51, CCDC57, CCDC59, CCDC6, CCDC60, CCDC61, CCDC62, CCDC66, CCDC68, CCDC69, CCDC7, CCDC71, CCDC71L,
CCDC73, CCDC74A, CCDC74B, CCDC77, CCDC78, CCDC8, CCDC80, CCDC81, CCDC82, CCDC83, CCDC85A, CCDC85B, CCDC85C, CCDC86, CCDC86-AS1, CCDC86P2, CCDC87, CCDC88A, CCDC88B, CCDC88C, CCDC88C-DT, CCDC89, CCDC9, CCDC90B, CCDC91,
CCDC92, CCDC92B, CCDC93, CCDC97, CCDC9B, CCDST, CCER1, CCER2, CCHCR1, CCK, CCKAR, CCKBR, CCL14, CCL15, CCL16, CCL17, CCL19, CCL2, CCL20, CCL21, CCL23, CCL26, CCL27, CCL28, CCL3,
CCL3-AS1, CCL4, CCL4L2, CCL5, CCL5-AS1, CCL7, CCL8, CCM2, CCM2L, CCN1, CCN2, CCN3, CCN4, CCN5, CCN6, CCNA1, CCNA2, CCNB1, CCNB1IP1, CCNB2, CCNB2P1, CCNB3, CCNC, CCND1, CCND2,
CCND3, CCND3P1, CCND3P2, CCNDBP1, CCNE1, CCNE2, CCNF, CCNG1, CCNG1P1, CCNG2, CCNH, CCNI, CCNI2, CCNJ, CCNJL, CCNK, CCNL1, CCNL2, CCNO, CCNO-DT, CCNP, CCNQ, CCNT1, CCNT2, CCNY,
CCNYL1, CCNYL2, CCNYL6, CCNYL7, CCP110, CCPG1, CCR1, CCR10, CCR2, CCR3, CCR4, CCR5, CCR5AS, CCR6, CCR7, CCR8, CCR9, CCRL2, CCS, CCSAP, CCSER1, CCSER2, CCT2, CCT3, CCT4,
CCT5, CCT6A, CCT6B, CCT6P1, CCT6P3, CCT7, CCT7P1, CCT8, CCT8P1, CCZ1, CCZ1B, CCZ1P1, CD101, CD101-AS1, CD109, CD109-AS1, CD14, CD151, CD160, CD163, CD163L1, CD164, CD164L2, CD177, CD180,
CD19, CD1C, CD1E, CD2, CD200, CD200R1, CD200R1L, CD209, CD22, CD226, CD24, CD244, CD247, CD248, CD27, CD27-AS1, CD274, CD276, CD28, CD2AP, CD2BP2, CD300A, CD300E, CD300LB, CD300LD,
CD300LD-AS1, CD300LF, CD300LG, CD302, CD320, CD33, CD34, CD36, CD37, CD3D, CD3E, CD3G, CD4, CD40, CD44, CD44-DT, CD46, CD46P1, CD47, CD5, CD53, CD55, CD58, CD59, CD5L,
CD6, CD63, CD63-AS1, CD68, CD69, CD70, CD72, CD74, CD79A, CD79B, CD80, CD81, CD81-AS1, CD82, CD82-AS1, CD83, CD83P1, CD86, CD8A, CD8B, CD9, CD93, CD96, CD99, CD99L2,
CD99P1, CDA, CDADC1, CDAN1, CDC123, CDC14A, CDC14B, CDC16, CDC20, CDC20-DT, CDC20B, CDC20P1, CDC23, CDC25A, CDC25B, CDC25C, CDC26, CDC27, CDC34, CDC37, CDC37L1, CDC37L1-DT, CDC40, CDC42, CDC42BPA,
CDC42BPB, CDC42BPG, CDC42EP1, CDC42EP2, CDC42EP3, CDC42EP4, CDC42EP5, CDC42P1, CDC42SE1, CDC42SE2, CDC45, CDC50A, CDC50B, CDC5L, CDC6, CDC7, CDC73, CDCA2, CDCA3, CDCA4, CDCA4P1, CDCA5, CDCA7, CDCA7L, CDCA7P1,
CDCA7P2, CDCA8, CDCP1, CDCP2, CDH1, CDH10, CDH11, CDH12, CDH13, CDH13-AS2, CDH15, CDH16, CDH17, CDH18, CDH19, CDH2, CDH20, CDH22, CDH23, CDH23-AS1, CDH24, CDH26, CDH3, CDH3-AS1, CDH4,
CDH4-AS1, CDH5, CDH6, CDH7, CDH8, CDH8-AS1, CDH9, CDHR1, CDHR2, CDHR3, CDHR4, CDHR5, CDIN1, CDIP1, CDIPT, CDIPTOSP, CDK1, CDK10, CDK11A, CDK11B, CDK12, CDK13, CDK14, CDK15, CDK16,
CDK17, CDK18, CDK19, CDK2, CDK20, CDK2AP1, CDK2AP2, CDK3, CDK4, CDK5, CDK5P1, CDK5R1, CDK5R2, CDK5RAP1, CDK5RAP2, CDK5RAP3, CDK5RAP3P1, CDK6, CDK6-AS1, CDK7, CDK8, CDK9, CDKAL1, CDKL1, CDKL2,
CDKL3, CDKL4, CDKL5, CDKN1A, CDKN1B, CDKN1C, CDKN2A, CDKN2AIP, CDKN2B, CDKN2B-AS1, CDKN2C, CDKN2D, CDKN3, CDNF, CDO1, CDON, CDONP1, CDPF1, CDR1, CDR2, CDR2-DT, CDR2L, CDRT15P3, CDRT4, CDS1,
CDS2, CDSN, CDT1, CDV3, CDX1, CDX2, CDX4, CDYL, CDYL-AS1, CDYL2, CEACAM1, CEACAM16, CEACAM16-AS1, CEACAM19, CEACAM20, CEACAM21, CEACAM22P, CEACAM3, CEACAM4, CEACAM6, CEACAM7, CEACAMP1, CEACAMP10, CEBPA, CEBPA-DT,
CEBPB, CEBPB-AS1, CEBPD, CEBPE, CEBPG, CEBPZ, CEBPZOS, CECR2, CEDORA, CEL, CELA1, CELA3A, CELA3B, CELF1, CELF2, CELF2-AS2, CELF3, CELF4, CELF5, CELF6, CELP, CELSR1, CELSR2, CELSR3, CEMIP,
CEMIP2, CEMP1, CENATAC, CEND1, CENPA, CENPB, CENPBD1P, CENPC, CENPCP1, CENPE, CENPF, CENPH, CENPI, CENPK, CENPL, CENPM, CENPN, CENPO, CENPP, CENPPP1, CENPQ, CENPS, CENPS-CORT, CENPT, CENPU

Factor: FOXA1 (forkhead box A1)
